Disease: Fatty acid hydroxylase-associated neurodegeneration
Species: Homo sapiens
Database: Orphanet rare diseases and associated genes
Description: Fatty acid hydroxylase-associated neurodegeneration (FAHN) is a very rare, autosomal recessive form of neurodegeneration with brain iron accumulation (NBIA) characterized by childhood-onset focal dystonia, progressive spastic paraplegia that progresses to tetra paresis, ataxia, dysarthria, intellectual decline, and oculomotor disturbances (optic atrophy), accompanied by iron deposition in the globus pallidus.
Identifier: ORPHA:329308
Parent terms: is a Disorder of phospholipids, sphingolipids and fatty acids biosynthesis with central nervous system predominant involvement; is a Neurodegeneration with brain iron accumulation; is a Autosomal recessive complex spastic paraplegia; is a Syndromic hereditary optic neuropathy

Associated genes (1):
- FA2H (fatty acid 2-hydroxylase): disease-causing germline mutation(s), PMID:20853438
